Organism: Aspergillus nidulans FGSC A4
Source: Gene Ontology annotations
Aspect: molecular function
Evidence codes: IBA biological aspect of ancestor; IEA electronic annotation

Genes annotated directly (1):
- ANIA_08121: enables, IBA; IEA

GO term: phosphoribosylformylglycinamidine synthase activity
Catalysis of the reaction: N(2)-formyl-N(1)-(5-phospho-D-ribosyl)glycinamide + L-glutamine + ATP + H2O = 2-(formamido)-N(1)-(5-phospho-D-ribosyl)acetamidine + L-glutamate + ADP + 2 H+ + phosphate.
Identifier: GO:0004642
Parent terms: is a carbon-nitrogen ligase activity, with glutamine as amido-N-donor
